# heterotrimeric G-protein binding

Organism: Canis lupus familiaris
Source: Gene Ontology annotations
Aspect: molecular function
Evidence codes: IEA electronic annotation

Binding to a heterotrimeric G-protein.

Genes annotated directly: enables, IEA (4):
ADRA2A, CETN4, DRD1, DRD2

Identifier: GO:0032795
Parent terms: is a protein-containing complex binding
